NAALADL2-AS2
Homo sapiens, Enrichr library lncHUB lncRNA Co-Expression

Set type: genes whose expression correlates most with the named gene across public RNA-seq samples
Resource: https://amp.pharm.mssm.edu/lnchub/

Genes (100):
ADAM20, ALDH1L2, ANK3, ANKAR, ANKRD36, ANKRD36B, ANKRD36C, BLID, BORCS8-MEF2B, BRWD1, C11orf65, CCDC7, CD80, CDKL2, CDR1, CHD9, CLEC17A, DNAH14, DSPP, ELK4, FAM227A, FBXO28, FER, FGD6, GDAP2,
GLIPR1L1, GPR18, GPR52, GPR82, HAPSTR1, HOOK3, INO80D, ITGA2, KCNQ3, KCNRG, KIAA0825, KRABD5, KRTAP13-3, LGALS16, LNPEP, LPP, MAP3K2, MCTP2, MEF2B, NAALADL2, NABP1, NF1, NUFIP2, OCLM, OR1J1,
OR2D3, OTULIN, PHC3, PLEKHA3, POU5F2, PTAR1, PTPN13, PUS7L, RBM41, REL, RGS17, RO60, ROS1, RPS6KA3, SERPINA9, SFT2D2, SLC9C1, SLFN5, SMAD2, SPDYE5, SPINT4, SPMIP2, STRIP2, TANC2, TAS2R13,
TAS2R19, TAS2R30, TLR9, TMEM167A, TRIM13, TVP23C, TYW5, UBLCP1, USP45, VMP1, VPS13C, WDR74, WFDC13, ZBTB20, ZDHHC21, ZNF267, ZNF283, ZNF451, ZNF460, ZNF484, ZNF546, ZNF678, ZNF780A, ZNF780B, ZNF891
